# fibrinogen complex

Organism: Bos taurus
Source: Gene Ontology annotations
Aspect: cellular component
Evidence codes: IBA biological aspect of ancestor; IEA electronic annotation

A highly soluble, elongated protein complex found in blood plasma and involved in clot formation. It is converted into fibrin monomer by the action of thrombin. In the mouse, fibrinogen is a hexamer, 46 nm long and 9 nm maximal diameter, containing two sets of nonidentical chains (alpha, beta, and gamma) linked together by disulfide bonds.

Genes annotated directly (2):
- FGG (fibrinogen gamma chain): part of, IEA; IBA
- FGA (fibrinogen alpha chain): part of, IEA; IBA

Genes annotated directly: part of, IEA (4):
FGB FN1 SERPINF2 THBS1

Identifier: GO:0005577
Synonyms: fibrinogen
Parent terms: is a extracellular protein-containing complex
